Organism: Homo sapiens
Source: Enrichr library Rare Diseases GeneRIF ARCHS4 Predictions
Set type: genes associated with a disease
Resource: https://www.ncbi.nlm.nih.gov/gene/about-generif

Genes (200):
IER3, NFKB1, PIM3, GPSM3, CYTH1, ADA2, SOCS3, CD40, RAB35, FOSL2, ITGAX, OSCAR, TICAM1, PLEKHO1, C1QC, THEMIS2, RASSF5, ICAM1, LGALS9, ARHGAP30, CCR5, NCF2, MPEG1, PARP10, IRAK2,
LCP2, SPHK1, DHX58, HLA-A, LRP10, CD4, IRF1, LILRA6, ARHGAP27, IRF5, ADORA2A, ARAP1, TLR2, IL15RA, CHMP4B, TRAF1, MAN2B1, RAB7B, PML, STX11, EHD1, TMBIM1, GNAI2, LSP1, HLA-E,
AOAH, SLC2A6, MGAT1, AMPD3, ACSL1, TRIM25, GPR132, SLC15A3, SECTM1, ADAM8, CTSB, PARP12, FLVCR2, TNFRSF14, VAV1, SIGLEC9, LAMP1, GMIP, PIK3R5, TNF, METRNL, LILRB1, TLR8, GBP2, MMP19,
MAP2K3, APOBR, LILRB3, FGR, PPM1M, IFI30, LITAF, EHBP1L1, PLAUR, EFHD2, TYMP, LILRB4, FTL, GRN, RAPGEF1, OGFR, STK40, PILRA, NPL, TEP1, ADGRE2, AQP9, GAK, RIN3, TGFB1,
SLAMF7, MYO1G, IL4R, ELL, ARHGAP31, VASP, EMILIN2, CEBPB, CCR1, NINJ1, SBNO2, STAB1, WAS, CD14, MSC, TYROBP, NOD2, ARRB2, TAP1, PTPN1, CTSS, RNF19B, MAPKAPK2, HCK, PPP1R18,
SIRPA, UNC93B1, MOB3C, LAPTM5, CYTH4, TNFAIP2, NFKB2, PLEKHO2, CTSZ, TOM1, PSAP, CD163, MVP, CYBA, RHOG, CCRL2, TMEM127, SRC, GPR84, PFKFB3, PRKCD, HELZ2, RPS6KA1, FCER1G, CSF1R,
HCLS1, RELB, SIGLEC1, LILRB5, BCL3, LYN, PIK3AP1, NUCB1, LACTB, RIPK1, CREG1, CD274, ZC3H12A, ELF4, ARHGEF2, SQOR, MX2, TNFAIP8, CD68, DRAM1, ABCD1, HLA-B, IL10RA, CASP5, TCIRG1,
FURIN, FMNL1, AP5B1, ZNFX1, IFNGR2, FCGRT, TNIP1, STAT6, SH3BP1, TNFRSF1B, LILRB2, STXBP2, C5AR1, GRAMD1A, MYO9B, SOD2, ANXA11, SOCS1, NADK, IL1RN, SPI1, CD53, SLC43A2, C3AR1, NFKBIE

Gene list: Chagas disease
